GO term: response to dextromethorphan
Organism: Gallus gallus
Source: Gene Ontology annotations
Aspect: biological process
Evidence codes: IDA direct assay
Any process that results in a change in state or activity of a cell or an organism (in terms of movement, secretion, enzyme production, gene expression, etc.) as a result of a dextromethorphan stimulus.
Identifier: GO:1904558
Parent terms: is a response to isoquinoline alkaloid; is a response to ether

Genes annotated directly (1):
- TAS2R40 (taste 2 receptor member 40): involved in, IDA (part of cellular response to dextromethorphan) PMID:25796330
